Organism: Rattus norvegicus
Source: Rat Genome Database disease ontology annotations
Evidence codes: IDA direct assay; IEP expression pattern; IMP mutant phenotype; ISO sequence orthology

Genes annotated directly (17):
- Acvrl1 (activin A receptor like type 1): ISO from CTD PMID:26540443
- Agt (angiotensinogen): ISO from CTD PMID:25259750
- Akt1 (AKT serine/threonine kinase 1): IEP PMID:26203915
- Bmpr2 (bone morphogenetic protein receptor type 2): IMP PMID:25593290
- Bmpr2<em1Ang>: IMP PMID:25593290
- Cxcr2 (C-X-C motif chemokine receptor 2): ISO from CTD PMID:27678262
- Cxcr4 (C-X-C motif chemokine receptor 4): treatment, IMP PMID:21294880
- Egfr (epidermal growth factor receptor): treatment, IMP PMID:31264901
- Gata2 (GATA binding protein 2): ISO from CTD PMID:28569748
- Gja1 (gap junction protein, alpha 1): ISO from CTD PMID:36720419
- Mir125a (microRNA 125a): treatment, IDA PMID:29700287
- Mul1 (mitochondrial E3 ubiquitin protein ligase 1): IEP PMID:26203915
- Nos3 (nitric oxide synthase 3): IEP PMID:26203915
- Senp1 (SUMO specific peptidase 1): ISO from CTD PMID:28569748
- Serpine1 (serpin family E member 1): treatment, ISO PMID:26856544
- Twist1 (twist family bHLH transcription factor 1): IEP PMID:25593290
- Vim (vimentin): IEP PMID:25593290

Further genes annotated to more specific terms (2):
- Ifnb1 (interferon beta 1)
- Etv2 (ETS variant transcription factor 2)

Disease: Vascular Remodeling
The active alterations of vascular wall structures, often leading to elevated VASCULAR RESISTANCE. It is associated with AGING; ATHEROSCLEROSIS; DIABETES MELLITUS; HYPERTENSION; PREGNANCY; PULMONARY HYPERTENSION; and STROKE, but is also a normal part of EMBRYOGENESIS.
Identifier: DOID:9004771
Synonyms: Pulmonary Arterial Remodeling; Vascular Remodelings
Parent terms: is a Pathologic Processes; is a Anatomical Pathological Conditions
Child terms with annotated genes: Aortic Remodeling (3)
